# cytoskeleton-dependent cytokinesis

Organism: Caenorhabditis elegans
Source: Gene Ontology annotations
Aspect: biological process
Evidence codes: IBA biological aspect of ancestor

A cytokinesis that involves the function of a set of proteins that are part of the microfilament or microtubule cytoskeleton.

Genes annotated directly (3):
- unc-59 (Septin): involved in, IBA
- unc-61 (Septin;Septin-type G domain-containing protein): involved in, IBA
- C18B2.5 (G domain-containing protein): involved in, IBA

Further genes annotated to more specific terms (58):
cyp-31A3, bir-1, cls-2, cyk-3, zen-4, cyk-4, unc-116, air-2, act-4, ani-2, cpg-2, evl-20, egg-4, ani-3, klc-1, cpg-1, maph-9, rtkn-1, ppfr-1, gld-3, let-502, ect-2, unc-15, pes-7, klc-2,
rack-1, emr-1, cyp-31A2, bir-2, act-3, mlc-4, act-2, ptr-2, pph-6, saps-1, egg-5, plk-1, nmy-2, alx-1, cdc-14, rab-11.1, rho-1, jtr-1, efhc-1, nop-1, ify-1, lem-2, mbk-2, ani-1, kca-1,
csn-3, mlc-5, sep-1, atx-2, fzy-1, csc-1, egg-3, act-1

Identifier: GO:0061640
Parent terms: is a cytokinesis
Child terms with annotated genes: mitotic cytokinesis (41); assembly of actomyosin apparatus involved in cytokinesis (6); meiotic cytokinesis (23); cleavage furrow formation (1); cleavage furrow ingression (2); contractile ring contraction (2); actomyosin contractile ring organization (8)
